Disease: Mycoplasma pneumoniae pneumonia
Species: Saccharomyces cerevisiae S288C
Database: Alliance of Genome Resources disease annotations
Description: A bacterial pneumonia that is caused by the bacterial species Mycoplasma pneumoniae. The symptoms include chest pain, chills, dry cough which is not bloody, excessive sweating, fever, headache and sore throat.
Identifier: DOID:13276
Synonyms: cold agglutinin positive pneumonia; mycoplasmal pneumonia; mycoplasma pneumonia; mycoplasma pneumonias; pneumonia due to Eaton's agent; pneumonia due to mycoplasma pneumoniae
Parent terms: is a bacterial pneumonia; is a Mycoplasma Infections
Evidence codes: IEA electronic annotation

Associated genes (1):
- AAH1 (adenine deaminase): marker via orthology, IEA based on ADA (Hsa)
